FLT1 (fms related receptor tyrosine kinase 1)
Homo sapiens, TFLink, small- and large-scale evidence

Targets (1):
PTGIR
